TAMOXIFEN CITRATE
Homo sapiens, DGIdb

Targets (19):
- GMNN (geminin DNA replication inhibitor): DTC
- MPHOSPH8 (M-phase phosphoprotein 8): DTC
- CYP2C19 (cytochrome P450 family 2 subfamily C member 19): DTC
- RORC (RAR related orphan receptor C): DTC
- ESR1 (estrogen receptor 1): modulator; ChEMBL, DTC
- EHMT2 (euchromatic histone lysine methyltransferase 2): DTC
- KDM4E (lysine demethylase 4E): DTC
- BAZ2B (bromodomain adjacent to zinc finger domain 2B): DTC
- KDM4A (lysine demethylase 4A): DTC
- THPO (thrombopoietin): DTC
- KCNH2 (potassium voltage-gated channel subfamily H member 2): DTC
- CYP2D6 (cytochrome P450 family 2 subfamily D member 6 (gene/pseudogene)): DTC
- PPARD (peroxisome proliferator activated receptor delta): DTC
- TP53 (tumor protein p53): DTC
- ALDH1A1 (aldehyde dehydrogenase 1 family member A1): DTC
- RUNX1 (RUNX family transcription factor 1): DTC
- AR (androgen receptor): DTC
- CBFB (core-binding factor subunit beta): DTC
- CYP3A4 (cytochrome P450 family 3 subfamily A member 4): DTC
